MXD4 (MAX dimerization protein 4)
Homo sapiens, ChEA3 tissue library, hematopoietic

Content: genes co-expressed with the factor in samples of this tissue

Co-expressed genes (300):
FBRS, CHPF2, IRGC, CIC, ANAPC2, PNPLA2, PLEKHM2, RP11-958N24.1, MAPK8IP3, PKD1P1, LENG8, SUN2, KLF13, RP11-502F1.2, AC092570.1, SALL4P2, TMEM259, UBALD1, RAB9AP4, FURIN, RP11-1212A22.1, ABHD17A, CICP14, DCAF15, AC083862.6,
LRCH4, ARHGAP4, CLCN7, H1-10, INPPL1, KDM5C, HNRNPL, MYO15B, LMF2, TSC22D4, REXO1, TECPR2, CLASRP, LIMD2, TLE5, GRK2, PIEZO1, FMNL1, CCDC188, FZR1, CSNK1G2, HDAC10, AKT1, ZDHHC8, CSRNP1,
PARP10, PBX2, ZNF598, PBXIP1, TBC1D9B, ARHGEF1, PER1, NOP53, MGAT4B, ARL8A, BRD2, WASH5P, RALY, SF1, USF2, MTATP6P25, PLXNB2, RIN3, PPAN-P2RY11, LAMP1, ATXN7L3, JUND, ACAP3, PPP1R9B, ZNF316,
PPP1R12C, RAB5C, ARHGEF2, LMF1, KLF16, MAFK, NEURL4, WDTC1, MAP7D1, SBF1, MIDN, NCOR2, GNA15, ACADVL, ARFGAP1, SRRM2, DGKZ, MEF2D, SBNO2, PLXND1, HNRNPUL1, FLNA, PPP1R15A, RPL26, RASAL3,
PKN1, ELF4, DDX39B, MAF1, RAB35, LTB4R2, IER2, RALGDS, WDR55, MTA1, ARHGAP45, FOSL2, NPEPL1, AKIRIN2, ATXN2L, PNPLA6, NUMA1, CRAMP1, WDR81, ZNF219, PPP6R1, EHBP1L1, JUNB, ERF, MTCH1,
SNRNP70, GTPBP1, PRR12, ARHGDIA, AC093162.5, SLC75A1, MBOAT7, MCL1, SNX19P1, CAPN15, MARK2, RASGRP2, SDF4, IGFL1, NDOR1, MAPKAPK2, ACIN1, VIM, DPP7, MRFAP1, EIF4H, RNF166, CYBA, TPT1, DLST,
ZNF865, TGOLN2, PREX1, SCYL1, OS9, OSBPL5, GNAI2, MIB2, RP3-431A14.4, RPS24, KIFC2, ZYX, CSNK1D, LSM14B, TNRC18, USP19, HLA-A, ZMIZ2, DNAJB2, ARHGAP33, EFHD2, PIM3, ATXN1L, CHMP4B, TELO2,
ACTR1B, FKBP8, FOXO4, THRA, RPL23AP42, CTC-281F24.5, CH17-124M20.1, MYH9, KCNAB2, EEF2, CLSTN1, FGFRL1, SART1, ZNF777, SLC38A10, TRAF7, MYO9B, ZNF768, BTBD2, SF3A2, RARA, MAZ, HLA-B, MBD6, CAPN1,
FLII, MLLT6, GMIP, CORO1B, ATN1, NELFB, DLG4, RP5-966M1.6, BAG6, SPI1, PRRC2A, CIRBP, TEPSIN, RPL10A, PPP6R2, RPL37, TUBGCP6, INTS1, SSH3, KMT2D, SH3BP5L, SYNGAP1, GRK6, APH1A, SH3GLB2,
INPP5D, PCNX3, RELA, RP4-816N1.8, RPS2P5, ADGRE5, MKNK2, LEMD2, UBALD2, ULK1, ISY1-RAB43, YKT6, P2RY4, GTPBP6, GRIK5, SPATA2L, DNM2, MYO1G, RPL28, ZC3H3, PTGER4, HLA-C, CHD3, KHNYN, GRINA,
SCAF1, RAB40C, TP53I13, GNB2, NBEAL2, PITPNM1, RP11-488L18.4, ZC3H12A, LMOD2, ACTN4, PTPN23, MAN2B1, RP4-583P15.15, PCSK4, PGAP6, OGFR, FBXL19, AC000078.5, RNPEPL1, LMNA, RPS6KA4, SPNS2, FBXW5, SH3BP1, U2AF2,
INO80E, HSF1, PACS1, MAP3K11, AP5Z1, CYTH1, ESYT2, ZNF628, SEC16A, STMN3, PHF1, SH2B1, TGFB1, SLC26A1, AKAP17A, CDKN1B, MEGF6, AHNAK, GSK3A, SLC2A4RG, METRNL, LZTS2, UBAP1, USP20, CPXM1
